# MP_DELAYED_NEURAL_TUBE_CLOSURE

Organism: Mus musculus
Source: MSigDB 2026.2.Mm, Mammalian Phenotype Ontology

delay in the last step in the formation of the neural tube, where the paired neural folds are brought together and fuse at the dorsal midline

Members (34):
- Apaf1 (apoptotic peptidase activating factor 1)
- Atp1b1 (ATPase, Na+/K+ transporting, beta 1 polypeptide)
- Cecr2 (CECR2, histone acetyl-lysine reader)
- Celsr1 (cadherin, EGF LAG seven-pass G-type receptor 1)
- Csk (c-src tyrosine kinase)
- Epcam (epithelial cell adhesion molecule)
- Folr1 (folate receptor alpha)
- Gen1 (GEN1, Holliday junction 5' flap endonuclease)
- Gli3 (GLI-Kruppel family member GLI3)
- Glmn (glomulin, FKBP associated protein)
- Got2 (glutamatic-oxaloacetic transaminase 2, mitochondrial)
- Grhl3 (grainyhead like transcription factor 3)
- Hacd2 (3-hydroxyacyl-CoA dehydratase 2)
- Hoxa1 (homeobox A1)
- Jarid2 (jumonji and AT-rich interaction domain containing 2)
- Kdm2a (lysine (K)-specific demethylase 2A)
- Lrp2 (low density lipoprotein receptor-related protein 2)
- Mdfi (MyoD family inhibitor)
- Mesp1 (mesoderm posterior 1)
- Msl1 (male specific lethal 1)
- Pax2 (paired box 2)
- Pax3 (paired box 3)
- Prickle1 (prickle planar cell polarity protein 1)
- Rax (retina and anterior neural fold homeobox)
- Rybp (RING1 and YY1 binding protein)
- Serpinh1 (serine (or cysteine) peptidase inhibitor, clade H, member 1)
- Slc31a1 (solute carrier family 31, member 1)
- Smad5 (SMAD family member 5)
- Stil (Scl/Tal1 interrupting locus)
- Tcof1 (treacle ribosome biogenesis factor 1)
- Tmem70 (transmembrane protein 70)
- Vangl2 (VANGL planar cell polarity 2)
- Zic2 (zinc finger protein of the cerebellum 2)
- Zic3 (zinc finger protein of the cerebellum 3)

Exact source: MP:0002621
